Compound: 2-PHENYLACETYLAMINOBENZOTHIAZOLE
Species: Homo sapiens
Database: DGIdb

Targets (4):
- BRCA1 (BRCA1 DNA repair associated): DTC
- NFKB1 (nuclear factor kappa B subunit 1): DTC
- NFKB2 (nuclear factor kappa B subunit 2): DTC
- RELA (RELA proto-oncogene, NF-kB subunit): DTC
